Set: pigment granule transport
Species: Homo sapiens
Database: Harmonizome dataset GO Biological Process Annotations 2025
Description: The directed movement of pigment granules into, out of or within a cell, or between cells, by means of some agent such as a transporter or pore. (Gene Ontology, GO_0051904)
Link: http://amigo.geneontology.org/amigo/term/GO:0051904
Set type: biological process
Association: gene-biological process associations from curated gene annotations
Measurement: association by literature curation

Genes (16):
MYO5A, BBS5, BLOC1S6, RAB11A, BBS2, RAB27A, BLOC1S3, RAB43, BLOC1S5, MLPH, ARL6, MREG, BBS7, RAB17, GPR143, MKKS
